# 14750170-Table2

Organism: Homo sapiens
Source: Harmonizome dataset GeneSigDB Published Gene Signatures
Set type: PubMedID
Association: gene-PubMedID associations by PubMedID of publication reporting gene signature
Measurement: association by data aggregation

Genes (67):
- RBBP4 (RB binding protein 4, chromatin remodeling factor)
- CEACAM1 (CEA cell adhesion molecule 1)
- FEN1 (flap structure-specific endonuclease 1)
- EPHB2 (EPH receptor B2)
- IGF2 (insulin like growth factor 2)
- RNF138 (ring finger protein 138)
- IGF1 (insulin like growth factor 1)
- FGFR4 (fibroblast growth factor receptor 4)
- MCM6 (minichromosome maintenance complex component 6)
- LGR5 (leucine rich repeat containing G protein-coupled receptor 5)
- ENC1 (ectodermal-neural cortex 1)
- ANG (angiogenin)
- SIVA1 (SIVA1 apoptosis inducing factor)
- MAGOH (mago homolog, exon junction complex subunit)
- ORC1 (origin recognition complex subunit 1)
- MCM4 (minichromosome maintenance complex component 4)
- CDC6 (cell division cycle 6)
- RAD51 (RAD51 recombinase)
- IGFBP5 (insulin like growth factor binding protein 5)
- BIRC5 (baculoviral IAP repeat containing 5)
- CHAF1A (chromatin assembly factor 1 subunit A)
- MYC (MYC proto-oncogene, bHLH transcription factor)
- GPC3 (glypican 3)
- MAGED1 (MAGE family member D1)
- TCOF1 (treacle ribosome biogenesis factor 1)
- HDGF (heparin binding growth factor)
- ETS2 (ETS proto-oncogene 2, transcription factor)
- PCNA (proliferating cell nuclear antigen)
- AIFM1 (apoptosis inducing factor mitochondria associated 1)
- IGF1R (insulin like growth factor 1 receptor)
- BYSL (bystin like)
- RPA2 (replication protein A2)
- TGFB2 (transforming growth factor beta 2)
- KITLG (KIT ligand)
- IGFBP2 (insulin like growth factor binding protein 2)
- VEGFA (vascular endothelial growth factor A)
- CD44 (CD44 molecule (IN blood group))
- FYN (FYN proto-oncogene, Src family tyrosine kinase)
- MMP15 (matrix metallopeptidase 15)
- BMP4 (bone morphogenetic protein 4)
- BAX (BCL2 associated X, apoptosis regulator)
- THBS1 (thrombospondin 1)
- PLAT (plasminogen activator, tissue type)
- IGF2R (insulin like growth factor 2 receptor)
- FGFR2 (fibroblast growth factor receptor 2)
- SPARC (secreted protein acidic and cysteine rich)
- PA2G4 (proliferation-associated 2G4)
- CLDN1 (claudin 1)
- DAD1 (defender against cell death 1)
- TIMP2 (TIMP metallopeptidase inhibitor 2)
- GPX2 (glutathione peroxidase 2)
- MCM3 (minichromosome maintenance complex component 3)
- MCM5 (minichromosome maintenance complex component 5)
- EPHB3 (EPH receptor B3)
- ADAM10 (ADAM metallopeptidase domain 10)
- CCN2 (cellular communication network factor 2)
- SLC7A5 (solute carrier family 7 member 5)
- SLC12A2 (solute carrier family 12 member 2)
- BCL2L1 (BCL2 like 1)
- CD14 (CD14 molecule)
- EPCAM (epithelial cell adhesion molecule)
- BTG2 (BTG anti-proliferation factor 2)
- APAF1 (apoptotic peptidase activating factor 1)
- MYB (MYB proto-oncogene, transcription factor)
- ID3 (inhibitor of DNA binding 3)
- HNRNPA1 (heterogeneous nuclear ribonucleoprotein A1)
- BAG1 (BAG cochaperone 1)

Study: PMID:14750170
Link: http://genesigdb.org/genesigdb/signaturedetail.jsp?signatureId=14750170-Table2
